Organism: Saccharomyces cerevisiae
Source: YeastCyc, ConsensusPathDB

Genes (4):
PDC5, BDH1, PDC1, PDC6

Pathway: superpathway of acetoin and butanediol biosynthesis
